Gene list: Recycling of eIF2:GDP
Species: Homo sapiens
Database: Harmonizome dataset Reactome Pathways
Link: http://www.reactome.org/PathwayBrowser/#/R-HSA-72731
Set type: pathway
Association: protein-pathway associations from curated pathways
Measurement: association by literature curation

Genes (8):
- EIF2S3 (eukaryotic translation initiation factor 2 subunit gamma)
- EIF2B3 (eukaryotic translation initiation factor 2B subunit gamma)
- EIF2B4 (eukaryotic translation initiation factor 2B subunit delta)
- EIF2B2 (eukaryotic translation initiation factor 2B subunit beta)
- EIF2B5 (eukaryotic translation initiation factor 2B subunit epsilon)
- EIF2S1 (eukaryotic translation initiation factor 2 subunit alpha)
- EIF2B1 (eukaryotic translation initiation factor 2B subunit alpha)
- EIF2S2 (eukaryotic translation initiation factor 2 subunit beta)
